Compound: CLOZAPINE
Species: Homo sapiens
Database: Probes & Drugs

Targets (47):
- TAC1 (tachykinin precursor 1): biochemical pActivity 6.0
- SLC6A3 (solute carrier family 6 member 3): biochemical pActivity 6.0
- HTR2A (5-hydroxytryptamine receptor 2A): biochemical pActivity 8.19
- HTR1B (5-hydroxytryptamine receptor 1B): biochemical pActivity 6.3
- OPRM1 (opioid receptor mu 1): biochemical pActivity 6.0
- OPRK1 (opioid receptor kappa 1): biochemical pActivity 6.0
- NTS (neurotensin): biochemical pActivity 6.0
- HTR2C (5-hydroxytryptamine receptor 2C): biochemical pActivity 8.05
- HTR7 (5-hydroxytryptamine receptor 7): biochemical pActivity 7.74
- HTR1F (5-hydroxytryptamine receptor 1F): biochemical pActivity 6.89
- GRIN1 (glutamate ionotropic receptor NMDA type subunit 1): biochemical pActivity 5.3
- ADRA2A (adrenoceptor alpha 2A): biochemical pActivity 7.07
- CHRM1 (cholinergic receptor muscarinic 1): biochemical pActivity 8.51
- SCN10A (sodium voltage-gated channel alpha subunit 10): biochemical pActivity 5.34
- CCKBR (cholecystokinin B receptor): biochemical pActivity 6.0
- CHRM5 (cholinergic receptor muscarinic 5): biochemical pActivity 7.95
- HRH1 (histamine receptor H1): biochemical pActivity 8.8
- DRD5 (dopamine receptor D5): biochemical pActivity 6.57
- HTR1E (5-hydroxytryptamine receptor 1E): biochemical pActivity 6.37
- OPRD1 (opioid receptor delta 1): biochemical pActivity 6.0
- HTR1D (5-hydroxytryptamine receptor 1D): biochemical pActivity 6.56
- CHRM3 (cholinergic receptor muscarinic 3): biochemical pActivity 7.65
- DRD1 (dopamine receptor D1): biochemical pActivity 6.78
- HTR1A (5-hydroxytryptamine receptor 1A): biochemical pActivity 6.84
- DRD4 (dopamine receptor D4): biochemical pActivity 7.46
- DRD2 (dopamine receptor D2): biochemical pActivity 5.55; cellular pActivity 5.15
- SLC6A4 (solute carrier family 6 member 4): biochemical pActivity 6.0
- ADRA2B (adrenoceptor alpha 2B): biochemical pActivity 7.62
- CHRM4 (cholinergic receptor muscarinic 4): biochemical pActivity 7.96
- GABRA1 (gamma-aminobutyric acid type A receptor subunit alpha1): biochemical pActivity 6.0
- ARRB1 (arrestin beta 1): biochemical pActivity 6.0
- HRH4 (histamine receptor H4): biochemical pActivity 6.29
- SIGMAR1 (sigma receptor chaperone 1): biochemical pActivity 5.24
- DRD3 (dopamine receptor D3): biochemical pActivity 6.58
- TBXA2R (thromboxane A2 receptor): biochemical pActivity 6.0
- CHRM2 (cholinergic receptor muscarinic 2): biochemical pActivity 7.32
- ADRA2C (adrenoceptor alpha 2C): biochemical pActivity 7.75
- ADRB1 (adrenoceptor beta 1): biochemical pActivity 5.3
- CYSLTR1 (cysteinyl leukotriene receptor 1): biochemical pActivity 6.0
- ADRB2 (adrenoceptor beta 2): biochemical pActivity 5.78
- HTR2B (5-hydroxytryptamine receptor 2B): biochemical pActivity 8.09
- CCK (cholecystokinin): biochemical pActivity 6.0
- HTR6 (5-hydroxytryptamine receptor 6): biochemical pActivity 8.02
- HTR3A (5-hydroxytryptamine receptor 3A): biochemical pActivity 7.0
- ADRA1B (adrenoceptor alpha 1B): biochemical pActivity 8.51
- CACNA1C (calcium voltage-gated channel subunit alpha1 C): biochemical pActivity 5.3
- ADRA1A (adrenoceptor alpha 1A): biochemical pActivity 8.11
